Relations of Homo sapiens PROKR1 in curated interaction databases, through Pathway Commons

PROKR1 interacts with ACVR1B (BioGRID) [PMID 33961781]; ATP1A3 (BioGRID) [PMID 33961781]; ATXN1 (HPRD) [PMID 16713569]; CFTR (IntAct) [PMID 35156780]; COG6 (BioGRID) [PMID 33961781]; COIL (HPRD) [PMID 16713569]; FANCD2 (BioGRID) [PMID 33961781]; GCN1 (BioGRID) [PMID 33961781]; GFI1B (HPRD) [PMID 16713569]; HEATR1 (BioGRID) [PMID 33961781]; INTS1 (BioGRID) [PMID 33961781]; IPO13 (BioGRID) [PMID 33961781]; PI4KA (BioGRID) [PMID 33961781]; PRKAB2 (BioGRID) [PMID 31900314]; PTPRF (BioGRID) [PMID 33961781]; RARS2 (BioGRID) [PMID 33961781]; TELO2 (BioGRID) [PMID 33961781]; THADA (BioGRID) [PMID 33961781]; TMEM201 (BioGRID) [PMID 33961781]; TNFRSF10B (BioGRID) [PMID 33961781]; TTI1 (BioGRID) [PMID 33961781]; UBQLN4 (HPRD) [PMID 16713569]; UCK2 (BioGRID) [PMID 33961781]; XPO7 (BioGRID) [PMID 33961781].